Canonical wnt signaling WP566
Danio rerio, FishEnrichr library WikiPathways 2018

Set type: genes taking part in a curated pathway

Genes (91):
- apc (APC regulator of WNT signaling pathway)
- bmp2b (bone morphogenetic protein 2b)
- bmp4 (bone morphogenetic protein 4)
- camk1ga (calcium/calmodulin dependent protein kinase IGa)
- ccn5 (cellular communication network factor 5)
- ccnd1 (cyclin D1)
- cdc42 (cell division cycle 42)
- cdh1 (cadherin 1, type 1, E-cadherin (epithelial))
- chrd (chordin)
- csnk2b (casein kinase 2, beta polypeptide)
- ctbp1 (C-terminal binding protein 1)
- ctnnb1 (catenin beta 1)
- ctnnbip1 (catenin, beta interacting protein 1)
- dab2 (DAB adaptor protein 2)
- dharma (dharma)
- dkk1b (dickkopf WNT signaling pathway inhibitor 1b)
- drl (draculin)
- dvl2 (dishevelled segment polarity protein 2)
- edn1 (endothelin 1)
- efnb1 (ephrin B1)
- egr2b (early growth response 2b)
- etv4 (ETS variant transcription factor 4)
- etv5b (ETS variant transcription factor 5b)
- fgf3 (fibroblast growth factor 3)
- fgf8a (fibroblast growth factor 8a)
- fn1b (fibronectin 1b)
- foxn1 (forkhead box N1)
- frzb (frizzled related protein)
- fzd10 (frizzled class receptor 10)
- fzd2 (frizzled class receptor 2)
- fzd5 (frizzled class receptor 5)
- fzd8a (frizzled class receptor 8a)
- fzd8b (frizzled class receptor 8b)
- fzd9b (frizzled class receptor 9b)
- gbp (glycogen synthase kinase binding protein)
- gsc (goosecoid)
- gsk3ba (glycogen synthase kinase 3 beta, genome duplicate a)
- hnf1a (HNF1 homeobox a)
- ihhb (Indian hedgehog signaling molecule b)
- ikbkg (inhibitor of nuclear factor kappa B kinase regulatory subunit gamma)
- inhbb (inhibin subunit beta B)
- irx3a (iroquois homeobox 3a)
- irx5b (iroquois homeobox 5b)
- jag1a (jagged canonical Notch ligand 1a)
- jag1b (jagged canonical Notch ligand 1b)
- jun (Jun proto-oncogene, AP-1 transcription factor subunit)
- ldlra (low density lipoprotein receptor a)
- map3k7 (mitogen-activated protein kinase kinase kinase 7)
- mitfa (melanocyte inducing transcription factor a)
- myca (MYC proto-oncogene, bHLH transcription factor a)
- neurog1 (neurogenin 1)
- nos2a (nitric oxide synthase 2a, inducible)
- nucks1a (nuclear casein kinase and cyclin-dependent kinase substrate 1a)
- otx1 (orthodenticle homeobox 1)
- otx2b (orthodenticle homeobox 2b)
- postnb (periostin, osteoblast specific factor b)
- ppp2r5ea (protein phosphatase 2, regulatory subunit B', epsilon isoform a)
- ppp2r5eb (protein phosphatase 2, regulatory subunit B', epsilon isoform b)
- prkcbb (protein kinase C, beta b)
- rac2 (Rac family small GTPase 2)
- rarga (retinoic acid receptor gamma a)
- rhoaa (ras homolog gene family, member Aa)
- rhoca (ras homolog family member Ca)
- rhocb (ras homolog family member Cb)
- rhoua (ras homolog family member Ua)
- sfrp1a (secreted frizzled-related protein 1a)
- sfrp2 (secreted frizzled-related protein 2)
- sfrp5 (secreted frizzled-related protein 5)
- smarca4a (SWI/SNF related BAF chromatin remodeling complex subunit ATPase 4a)
- smo (smoothened, frizzled class receptor)
- sox17 (SRY-box transcription factor 17)
- sox2 (SRY-box transcription factor 2)
- sox9a (SRY-box transcription factor 9a)
- sox9b (SRY-box transcription factor 9b)
- sp5a (Sp5 transcription factor a)
- sp5l (Sp5 transcription factor-like)
- tbxta (T-box transcription factor Ta)
- tcf3a (transcription factor 3a)
- tcf7l1a (transcription factor 7 like 1a)
- tcf7l1b (transcription factor 7 like 1b)
- tcf7l2 (transcription factor 7 like 2)
- tdgf1 (teratocarcinoma-derived growth factor 1)
- vegfaa (vascular endothelial growth factor Aa)
- wnt1 (wingless-type MMTV integration site family, member 1)
- wnt11 (wingless-type MMTV integration site family, member 11)
- wnt16 (wingless-type MMTV integration site family, member 16)
- wnt2 (wingless-type MMTV integration site family member 2)
- wnt2ba (wingless-type MMTV integration site family, member 2Ba)
- wnt3a (wingless-type MMTV integration site family, member 3A)
- wnt7aa (wingless-type MMTV integration site family, member 7Aa)
- wnt8b (wingless-type MMTV integration site family, member 8b)
